microRNA set: AC007551.3
Species: Homo sapiens
Database: miEAA, NPInter mature

microRNAs (1):
- hsa-miR-361-3p
